MAPKAPK5 (Homo sapiens): relations recorded in curated interaction databases

MAPKAPK5 interacts with AGER (IntAct) [PMID 26758977]; ATF2 (HPRD) [PMID 9628874]; BCL7B (BioGRID) [PMID 33961781]; CDCA8 (IntAct/BioGRID) [PMID 21988832]; CSNK1E (BioGRID) [PMID 31578200]; DDX39A (BioGRID) [PMID 32393512]; DEPTOR (BioGRID) [PMID 35216969]; EEF2K (HPRD) [PMID 12171600]; EIF4E (HPRD) [PMID 9628874]; EIF4EBP1 (IntAct/BioGRID/HPRD) [PMID 9628874, 25241761]; FAM131B (BioGRID) [PMID 21988832]; GYS1 (HPRD) [PMID 9628874]; HERC2 (IntAct/BioGRID) [PMID 32707033]; HMGB1 (IntAct/BioGRID) [PMID 31694235]; HMGCS1 (BioGRID) [PMID 19953087]; HSPB1 (IntAct/BioGRID/HPRD) [PMID 9628874, 10978313, 19166925, 21575178]; HSPB2 (BioGRID) [PMID 9628874]; HSPD1 (IntAct/BioGRID) [PMID 30021884]; JUN (HPRD) [PMID 9628874]; LSR (IntAct/BioGRID) [PMID 21988832]; MAPK1 (IntAct/BioGRID/HPRD) [PMID 9628874, 25241761]; MAPK11 (HPRD) [PMID 9628874]; MAPK12 (HPRD) [PMID 9628874]; MAPK13 (HPRD) [PMID 9628874]; MAPK14 (IntAct/BioGRID/HPRD) [PMID 9628874, 20936779].
MAPKAPK5 interacts with MAPK4 (IntAct/BioGRID/HPRD) [PMID 18720373, 21675959, 23602568, 32707033, 33961781]; MAPK6 (IntAct/BioGRID/HPRD) [PMID 18720373, 20936779, 21900206, 23602568, 25416956, 26972000 and 5 more]; MAPK9 (IntAct/BioGRID/HPRD) [PMID 9628874, 25241761]; MAPKAPK2 (BioGRID) [PMID 21675959]; MAPT (IntAct) [PMID 35063084]; MBP (HPRD) [PMID 9628874]; MYH11 (HPRD) [PMID 9628874]; NEURL4 (IntAct/BioGRID) [PMID 29426014, 32707033]; PARK7 (BioGRID) [PMID 25383140]; PKM (IntAct) [PMID 24606918]; PLA2G4A (BIND/HPRD) [PMID 10978317]; PRKN (BioGRID) [PMID 35256949]; PTPN3 (BioGRID) [PMID 36736316]; RPL13 (IntAct/BioGRID) [PMID 21900206]; SNX27 (BioGRID) [PMID 34315543]; SRPK1 (IntAct/BioGRID) [PMID 23602568]; SRPK2 (IntAct/BioGRID) [PMID 23602568]; STK40 (BioGRID) [PMID 28089446]; TAB1 (IntAct/BioGRID) [PMID 21900206]; TEX10 (BioGRID) [PMID 36736316]; TIPARP (BioGRID) [PMID 35439318]; TOP3B (BioGRID) [PMID 35748872]; TP53 (IntAct/BioGRID/HPRD) [PMID 17254968]; TRAF7 (BioGRID) [PMID 36736316]; TRIB3 (IntAct/BioGRID) [PMID 32707033].
MAPKAPK5 interacts with UQCRC2 (IntAct/BioGRID) [PMID 32707033]; YAP1 (BioGRID) [PMID 31578200]; YWHAG (BioGRID) [PMID 36736316]; YWHAQ (BioGRID) [PMID 36736316]; YWHAZ (BioGRID) [PMID 36736316]; ZNF282 (IntAct/BioGRID) [PMID 21900206]; ZNF576 (IntAct/BioGRID) [PMID 21988832]; ZNF577 (BioGRID) [PMID 33961781]; ZRANB1 (BioGRID) [PMID 35944360].
MAPKAPK5 is in a complex with MAPK6 (CORUM) [PMID 22508986]; SEPTIN7 (CORUM) [PMID 22508986].